Organism: Homo sapiens
Source: miEAA, GO Annotations indirect mature

microRNAs (1):
hsa-miR-26b-5p

microRNA set: negative regulation of toll-like receptor 7 signaling pathway (GO:0034156)
